Organism: Homo sapiens
Source: GenCC gene-disease validity submissions

Genes (1):
- FGFR3 (fibroblast growth factor receptor 3): strong (autosomal dominant, Genomics England PanelApp); strong (autosomal dominant, Labcorp Genetics (formerly Invitae)) PMID:7773297 PMID:8640234; supportive (autosomal dominant, Orphanet) PMID:20301540; definitive (autosomal dominant, G2P) PMID:7773297; 1 more

Disease: thanatophoric dysplasia type 2
Identifier: MONDO:0008547
